Organism: Mus musculus
Source: Gene Ontology annotations
Aspect: cellular component
Evidence codes: IBA biological aspect of ancestor; IDA direct assay; IEA electronic annotation; ISO sequence orthology

Genes annotated directly (9):
- Atg13 (autophagy related 13): part of, IEA; ISO
- Atg14 (autophagy related 14): part of, IDA PMID:23332761; IBA; IEA; ISO
- Becn1 (beclin 1, autophagy related): part of, IDA PMID:23332761; IEA; ISO
- Nrbf2 (nuclear receptor binding factor 2): colocalizes with, IDA PMID:24849286; IEA; ISO
- Pik3c3: part of, IDA PMID:23332761; IEA; ISO
- Pik3r4 (phosphoinositide-3-kinase regulatory subunit 4): part of, IDA PMID:23332761; IEA; ISO
- Rb1cc1 (RB1-inducible coiled-coil 1): part of, IEA; ISO
- Ulk1 (unc-51 like kinase 1): part of, ISO
- Uvrag (UV radiation resistance associated gene): part of, IEA; ISO

Further genes annotated to more specific terms (1):
Becn2

GO term: phosphatidylinositol 3-kinase complex, class III
A phosphatidylinositol 3-kinase complex that contains a catalytic class III phosphoinositide 3-kinase (PI3K) subunit bound to a regulatory (adaptor) subunit. Additional adaptor proteins may be present. Class III PI3Ks have a substrate specificity restricted to phosphatidylinositol (PI).
Identifier: GO:0035032
Synonyms: class III PI3K complex; phosphoinositide 3-kinase complex, class III
Parent terms: is a phosphatidylinositol 3-kinase complex
Child terms with annotated genes: phosphatidylinositol 3-kinase complex, class III, type I (4); phosphatidylinositol 3-kinase complex, class III, type II (5)
